DNA-templated viral transcription
Sus scrofa, Gene Ontology annotations

A transcription process that uses a viral DNA as a template.

Identifier: GO:0039695
Parent terms: is a viral transcription
Aspect: biological process
Evidence codes: IEA electronic annotation

Genes annotated directly (1):
- DHX9 (DExH-box helicase 9): involved in, IEA
